Organism: Homo sapiens
Source: Harmonizome dataset HPO Gene-Disease Associations
Set type: phenotype
Association: gene-phenotype associations by mapping disease genes to disease phenotypes
Measurement: association by data aggregation

Genes (39):
- DNMT3B (DNA methyltransferase 3 beta)
- PRKCD (protein kinase C delta)
- ADA (adenosine deaminase)
- NHEJ1 (non-homologous end joining factor 1)
- CD3D (CD3 delta subunit of T-cell receptor complex)
- AK2 (adenylate kinase 2)
- STK4 (serine/threonine kinase 4)
- LRBA (LPS responsive beige-like anchor protein)
- TNFRSF13C (TNF receptor superfamily member 13C)
- CORO1A (coronin 1A)
- G6PC3 (glucose-6-phosphatase catalytic subunit 3)
- IGHV4-34 (immunoglobulin heavy variable 4-34)
- TERC (telomerase RNA component)
- SMARCAL1 (SNF2 related chromatin remodeling annealing helicase 1)
- FAT4 (FAT atypical cadherin 4)
- CASP10 (caspase 10)
- TNFRSF13B (TNF receptor superfamily member 13B)
- TNFSF12 (TNF superfamily member 12)
- CD19 (CD19 molecule)
- TCN2 (transcobalamin 2)
- CD3E (CD3 epsilon subunit of T-cell receptor complex)
- PGM3 (phosphoglucomutase 3)
- CHD7 (chromodomain helicase DNA binding protein 7)
- CR2 (complement C3d receptor 2)
- UNC119 (unc-119 lipid binding chaperone)
- PNP (purine nucleoside phosphorylase)
- CD81 (CD81 molecule)
- ATM (ATM serine/threonine kinase)
- MS4A1 (membrane spanning 4-domains A1)
- SEMA3E (semaphorin 3E)
- ZBTB24 (zinc finger and BTB domain containing 24)
- FAS (Fas cell surface death receptor)
- FASLG (Fas ligand)
- ICOS (inducible T cell costimulator)
- LMNB2 (lamin B2)
- WAS (WASP actin nucleation promoting factor)
- RMRP (RNA component of mitochondrial RNA processing endoribonuclease)
- CCBE1 (collagen and calcium binding EGF domains 1)
- NFKB2 (nuclear factor kappa B subunit 2)

Gene set: abnormality of cells of the lymphoid lineage
An anomaly of cells that originate from the lymphoid lineage restricted progenitor cell. (Human Phenotype Ontology, HP_0012140)
Link: http://compbio.charite.de/hpoweb/showterm?id=HP:0012140
